Organism: Homo sapiens
Source: Enrichr library PFOCR Pathways 2023
Set type: genes read from a pathway figure of a published paper
Resource: https://pfocr.wikipathways.org/

Genes (13):
- TF (transferrin)
- ATRN (attractin)
- SLC45A2 (solute carrier family 45 member 2)
- POMC (proopiomelanocortin)
- KIT (KIT proto-oncogene, receptor tyrosine kinase)
- MITF (melanocyte inducing transcription factor)
- KL (klotho)
- OCA2 (OCA2 melanosomal transmembrane protein)
- PAX3 (paired box 3)
- TRF
- TYR (tyrosinase)
- A
- ASIP (agouti signaling protein)

Set: PMC6204425 F3
Study: PMC6204425
